Pathway: BIOCARTA_MALATEX_PATHWAY
Species: Homo sapiens
Database: MSigDB C2, Enrichment Map gene sets

Genes (8):
ACLY, CS, MDH1, ME1, PC, PDHA1, SLC25A1, SLC25A11
